# regulation of cardiolipin metabolic process

Organism: Sus scrofa
Source: Gene Ontology annotations
Aspect: biological process
Evidence codes: IEA electronic annotation

Any process that modulates the frequency, rate or extent of cardiolipin metabolic process.

Genes annotated directly (1):
- DNAJC19 (DnaJ heat shock protein family (Hsp40) member C19): involved in, IEA

Further genes annotated to more specific terms (1):
SPATA18

Identifier: GO:1900208
Synonyms: regulation of cardiolipin metabolism
Parent terms: is a regulation of phospholipid metabolic process
Regulates: regulates cardiolipin metabolic process
Child terms with annotated genes: positive regulation of cardiolipin metabolic process (1)
